Organism: Homo sapiens
Source: Harmonizome dataset ESCAPE Omics Signatures of Genes and Proteins for Stem Cells
Set type: PubMedID
Association: gene-PubMedID associations by PubMedID of publication reporting gene signature
Measurement: association by data aggregation

Genes (771):
ABCA5, ABCF2, ABHD3, ABTB2, ADAM12, ADAMTS1, ADAMTS2, ADAMTS5, ADAMTS8, ADCY8, ADCYAP1R1, ADGRA2, ADGRG2, ADH7, ADM, ADRA1A, ADRA1D, ADRA2B, ADRB1, AGBL2, AJM1, AKT1S1, ALDH1A2, ALG11, ALX3,
ALX4, ANKRD33B, AR, ARG2, ARHGAP20, ARHGAP31, ASB13, ASB3, ASCL1, ASTN2, ATF3, ATOH1, ATOH8, ATP7B, ATXN1, AVPR1A, B3GAT2, B4GALNT2, BACH2, BARHL1, BARHL2, BARX1, BARX2, BCAN, BCAS2,
BCL11A, BCL2L11, BCL6B, BHLHA15, BHLHA9, BHLHE23, BHLHE41, BMP3, BMP4, BMP6, BMP7, BMP8A, BMPER, BOC, BRINP1, C14orf39, CA11, CA4, CA7, CACNA1E, CACNG4, CALCA, CALN1, CAMK1D, CAMKK1,
CARD10, CAV1, CAVIN1, CBLN2, CBLN4, CBX4, CBX8, CCBE1, CCKBR, CCND2, CCR10, CCR9, CD14, CD24, CD70, CDC50B, CDH11, CDH13, CDH2, CDH22, CDH4, CDH8, CDK14, CDK5R2, CDKN1C,
CDKN2A, CDKN2C, CDX2, CEBPA, CELF4, CGAS, CH25H, CHRD, CHST11, CHST15, CHST2, CHST7, CHST8, CIMAP1B, CITED1, CLDN2, CLDN23, CLDN3, CLSTN1, CNIH3, CNKSR2, CNPPD1, CNR1, CNTFR, CNTNAP1,
COCH, COL12A1, COL15A1, COL19A1, COL26A1, COL27A1, COL2A1, COL4A1, COL4A2, COLEC12, COMP, CORIN, CPNE7, CRABP1, CREB1, CRHR1, CRY1, CRYBA2, CTDSPL, CTIF, CXCL12, CXCL16, CXCL5, CXCR4, CXXC4,
CYP1B1, CYP24A1, CYP26A1, CYP27B1, DAAM2, DACH1, DBX1, DCDC2, DENND5B, DGAT2, DIO3, DKK1, DKK2, DLK1, DLL1, DLL4, DLX1, DLX2, DLX3, DMBX1, DMRT2, DMRT3, DMRTA1, DMRTA2, DNAJB3P,
DNAJC22, DPF3, DPP10, DUOXA2, DUSP7, EBF1, EBF2, EBF3, EBF4, ECPAS, EEF1A2, EFHD1, EFNA5, EFNB2, EGFR, EGR3, EGR4, EIF4G3, ELOVL4, EMILIN2, EMILIN3, EN1, EN2, ENPP1, ENTPD2,
EOMES, EPAS1, EPB41L4B, EPHA3, EPHA5, EPHB1, ERLEC1, ESRP2, EVA1A, EVX1, EVX2, FAM110C, FAM171B, FAM53B, FAM78A, FBLN7, FBN1, FBN2, FBXL3, FEV, FEZF2, FFAR4, FGF19, FGF3, FGF5,
FGF8, FGF9, FGFR2, FGFR3, FHL2, FLI1, FLRT2, FLT1, FLT3, FLT4, FOXB2, FOXC1, FOXC2, FOXD1, FOXD4, FOXE1, FOXF1, FOXF2, FOXL2, FOXP2, FOXQ1, FRAS1, FRZB, FSTL4, FZD1,
FZD2, GAB1, GABRA1, GABRA5, GAD2, GADD45G, GALNT17, GATA3, GATA4, GATA5, GATA6, GATM, GBX2, GCGR, GDF10, GDF6, GDF7, GDNF, GDPD5, GFRA1, GFRA2, GHSR, GJC1, GNA14, GNAL,
GNAO1, GOLIM4, GPAT3, GPC2, GPR149, GPR150, GPR176, GPR50, GPR6, GRAMD1B, GRHL2, GRIA2, GRID1, GRID2IP, GRIK1, GRIK2, GRIN2A, GRM7, GRP, GSC, GSC2, GSTM5, GSX1, GSX2, GUCY1B1,
GUCY2EP, H2AC1, H2BC1, H2BC21, H3C2, H3C3, H3C4, H3C6, H3C7, H3C8, HAND1, HAPLN4, HELT, HES5, HES7, HEY2, HIC1, HLA-A, HLA-DQB1, HLX, HMGA2, HMX1, HOXA1, HOXA10, HOXA11,
HOXA13, HOXA2, HOXA3, HOXA4, HOXA5, HOXA6, HOXB1, HOXB13, HOXB2, HOXB3, HOXB4, HOXB6, HOXB7, HOXB8, HOXC10, HOXC12, HOXC4, HOXC5, HOXC6, HOXC9, HOXD10, HOXD11, HOXD13, HOXD9, HPCAL4,
HRH3, HS3ST1, HS3ST3B1, HS6ST3, HSD17B1, HSF4, HSPA1A, HSPA1B, HSPA1L, HTR1A, HTR1B, HTR6, HTR7, ID3, IER5, IGDCC3, IGF2, IGFBP5, IGSF21, IHH, IL15RA, INSL5, INSM1, INSM2, IRF2,
IRF5, IRS4, IRX1, IRX2, IRX3, IRX5, ISL2, JPH1, JUN, KAZALD1, KCNA1, KCNA2, KCNA3, KCNA6, KCNC4, KCND2, KCNF1, KCNIP4, KCNJ6, KCNK12, KCNK13, KCNMA1, KCNN2, KCNQ3, KIF1A,
KIF26B, KIRREL3, KRABD3, LEF1, LHFPL6, LHX2, LHX5, LHX6, LHX8, LIMCH1, LMBRD1, LMX1A, LOXL1, LPL, LRAT, LRATD1, LRATD2, LRBA, LRFN5, LRP8, LRRC4, LRRN1, LRRTM1, LTBP2, LURAP1L,
LYPD1, LYZL4, MAB21L1, MAB21L2, MAFA, MAFB, MAGOH, MAGOHB, MAP3K5, MARVELD3, MATN4, MDGA2, MEGF11, MEIS1, MEOX2, METRNL, MFSD2A, MINDY2, MIXL1, MKX, MMP9, MNX1, MRC2, MSX1, MSX2,
MYC, MYOD1, NAGS, NALF2, NDNF, NEBL, NEFH, NEFL, NEFM, NEGR1, NELL1, NETO1, NEUROD2, NEUROG1, NEUROG2, NEUROG3, NFATC1, NFIC, NFIX, NHLH2, NKAIN3, NKD1, NKD2, NKX2-2, NKX2-3,
NKX2-4, NKX2-5, NKX2-8, NKX6-1, NMNAT2, NOG, NOL4, NPAS2, NPNT, NPTX1, NR2E1, NR2F2, NRN1, NRP1, NRP2, NT5E, NTF3, NTN1, NTRK1, NTRK2, NTRK3, NXN, OAF, OCLN, OLIG2,
OLIG3, ONECUT1, ONECUT2, ONECUT3, OR52I2, OSMR, OSR1, OSR2, OTP, OTX1, OVOL1, OVOL2, OXT, P2RY1, P3H2, PAQR9, PARM1, PAX1, PAX2, PAX3, PAX6, PAX7, PAX8, PAX9, PCDH1,
PCDH10, PCDH18, PCDH7, PCDH8, PCDHA3, PCDHB1, PCDHGA10, PCDHGA11, PCDHGA12, PCDHGA3, PCDHGA8, PCDHGA9, PCDHGB5, PCDHGB6, PCDHGB7, PCDHGC3, PCDHGC4, PCDHGC5, PCSK1, PCSK9, PDE3A, PDGFRA, PDX1, PENK, PFDN4,
PHLDA2, PHLDB1, PHOX2B, PIANP, PITX1, PITX3, PKP1, PLK5, PLLP, PLXNA4, PLXNC1, PMP22, PODXL, PODXL2, POU3F2, POU3F3, POU3F4, POU4F2, POU4F3, PPFIA2, PPM1E, PPM1L, PPP1R14C, PRDM8, PRIMA1,
PRKAG2, PRODH, PROKR2, PRR5L, PRSS12, PSENEN, PTGER3, PTGER4, PTGIS, PTGR2, PTHLH, PTPRO, PTPRT, PTPRU, PTX3, PXDC1, RAB20, RAMP2, RASD1, RASGRF1, RASGRF2, RAX, RELN, REM1, RFTN1,
RGL3, RGS10, RGS17, RGS20, RGS7BP, RNF150, RNF220, RRS1, RTL5, RTN4RL1, RTN4RL2, RYR2, SAMD14, SAMD5, SCARF2, SCUBE1, SDK2, SEL1L3, SEMA3D, SEMA5B, SEMA6A, SEMA6D, SERPINE2, SEZ6, SEZ6L,
SFRP5, SH3RF3, SHC3, SHE, SHH, SHOX2, SIDT1, SIM1, SIX1, SIX2, SIX3, SIX6, SKOR1, SLC16A12, SLC16A2, SLC17A6, SLC22A4, SLC25A21, SLC30A3, SLC32A1, SLC47A1, SLC7A10, SLCO2A1, SLIT2, SLITRK3,
SLITRK4, SMARCA2, SMARCD3, SMU1, SNAP91, SNCB, SNX33, SOBP, SOCS5, SOWAHB, SOWAHD, SOX18, SOX21, SOX3, SOX7, SOX9, SPATS2L, SPHK2, SPOCK3, SPON1, SRD5A2, SRMS, SSTR1, SSTR4, ST6GALNAC5,
ST8SIA2, ST8SIA3, ST8SIA4, ST8SIA5, STAG3, STXBP6, SVEP1, SYT6, TACR1, TACSTD2, TAL1, TBC1D17, TBR1, TBX15, TBX18, TBX2, TBX20, TBX4, TBX5, TCF21, TDRD6, TFAP2B, TFAP2D, TFAP2E, TGFB2,
TGFBR2, THBD, THPO, THSD7B, TIAM2, TIGD5, TLCD4, TLX1, TLX3, TMEFF2, TMEM132E, TMEM163, TMEM229A, TMPRSS11B, TMPRSS2, TNFRSF11A, TNXB, TOX, TP73, TPM1, TRAF4, TRAF5, TRHDE, TRIL, TRMT10A,
TRPC5, TSHZ1, TUFT1, TWIST2, U2AF1L4, UBE2J1, UCN, UNC5B, UNC5C, UNC5D, UNCX, USH1G, UST, VAX1, VAX2, VGLL2, VIPR1, VSTM2B, VSX1, VSX2, VWC2, WNK4, WNT1, WNT16, WNT2B,
WNT3, WNT3A, WNT5A, WNT7A, WNT9B, WRAP73, WT1, ZAR1, ZBTB46, ZC3HAV1, ZC3HAV1L, ZEB2, ZFP30, ZFPM1, ZFPM2, ZIC1, ZIC4, ZNF180, ZNF467, ZNF503, ZNRF4

Set: ChIP_EED_16625203
Study: PMID:16625203
